microRNA set: GUGGACU
Species: Rattus norvegicus
Database: miEAA, miRBase Seed family mature

microRNAs (1):
- rno-miR-378b
